# ABEXINOSTAT

Organism: Homo sapiens
Source: Probes & Drugs

Targets (12):
- HDAC1 (histone deacetylase 1): inhibitor; biochemical pActivity 8.15; cellular pActivity 7.68
- HDAC10 (histone deacetylase 10): biochemical pActivity 7.62; cellular pActivity 8.1
- HDAC11 (histone deacetylase 11): cellular pActivity 7.85
- HDAC2 (histone deacetylase 2): biochemical pActivity 7.71; cellular pActivity 7.2
- HDAC3 (histone deacetylase 3): inhibitor; biochemical pActivity 8.09
- HDAC4 (histone deacetylase 4): cellular pActivity 7.22
- HDAC5 (histone deacetylase 5): cellular pActivity 7.32
- HDAC6 (histone deacetylase 6): biochemical pActivity 7.72; cellular pActivity 7.92
- HDAC7 (histone deacetylase 7): cellular pActivity 6.46
- HDAC8 (histone deacetylase 8): biochemical pActivity 6.55; cellular pActivity 6.43
- HDAC9 (histone deacetylase 9): cellular pActivity 6.78
- NCOR2 (nuclear receptor corepressor 2): cellular pActivity 6.83
